Organism: Homo sapiens
Source: ChEA3, ARCHS4 co-expression library
Content: the 300 genes whose expression follows the factor's most closely across public RNA-seq samples

Co-expressed genes (300):
NMS RORB RAX BLCAP NKX6-3 VAX1 H3-3B SNRPN DLX6 PAICSP3 TERF1 MED15P8 LRRN3 YWHAQ CHGA VSX2 BTBD3 NR6A1 RTN3 CXADR NF1P8 POLR3G ENO2 SFRP2 MYO7B
ZMAT4 USP44 RTN1 UBE2V2 HSBP1 BMS1P13 MLLT11 CAPN6 KCNK4 RCVRN NCOR1P2 L1TD1 MAGED4B NRL OR7E14P CCT4P1 TM2D3 SINHCAF AIPL1 ZIC2 KCNA5 CRIPTO3 NDN CRIPTO MSH2
XPR1 SALL2 GUCA1A MFAP2 INSM1 H2AZ1 SKIL RAB6C LRAT XRCC5 SPOCK3 ZNF304 CNMD GNB3 MARCKSL1 LDHB FNBP1L PCBP4 RAN MACROH2A2 EIF4EP2 PSIP1 ZNF292 HDAC2 STMN4
SRP9 ATXN10 FAM234B PAICS REM2 NAE1 MDH1 CMAS GTF2IRD1P1 NANOG MAGEL2 MRPL42 MORF4L1 IDH1 UCHL1 CHRNB2 VAT1L BEX4 CDHR1 RCN2 MORN4 ANP32E HELLS GNAT1 STK32A
DDX20 HLA-DPB2 DNMT3A IMPG1 ZNF512 TUBB BRD9P2 PHC1 ZFYVE9 ACTG1P11 ACTG1P2 ABCA4 DPPA4 SYT4 NLGN4X MAGED1 EXOSC8 KCNV2 PCDHAC1 MAGEH1 ATOH7 PDC FOSL1P1 AK4 MORF4L2
TMEM179 PRPH2 HNRNPC PGAM1 OPN1LW TUBA1A ISL1 PDE6G UBE2E2 FBXO21 RCOR2 CRX RHO BCAT1 NARS1 GOT2P2 H2BW2 FADS2 USP11 PSMC1P13 MDK ILDR2 LMAN2L FDFT1 SLC1A7
ADD2 PJA1 ARR3 ROM1 MAGEF1 SALL4 EFNA5 ZNF251 PRDX3 ELOVL4 SUCLA2P1 CD24 LRIT1 INA VASH2 PAIP2 PDE6H ANKRD18CP PEBP1 ZFP42 PARP2 ACTG1 SEMA6A HNRNPA1 CBX5
GPRIN1 HCN3 PAX6 NOC2LP1 NANOGP8 TULP1 MEST GRK1 PTBP2 ACVR2B NREP CELF3 PSAT1 HS3ST5 ATAT1 LSM4 CHODL SARNP ABHD12B BAG4 SUCLA2 MAS1LP1 RTBDN HMGB1P41 CCT4
CISD2 SNRNP40 MAD2L2 MARCHF6 UBE2N OTX2 ZNF532 BRINP1 FSD1 MTX2 KCNK10 ZIC5 ELOVL6 ENAH VSIG10 NEUROD4 NELL2 TTC9B ARL6 CENPU SKIDA1 BEND3 BRD3 KDM4D TUBB2A
PPAT FAM117B DOLPP1 LMO3 ANXA10 HSPE1P3 UBE2SP2 FKBP3 HSP90AA6P HMGB1 NAA16 H3-3A POMC EIF4E MOCS1 IMPG2 ZCCHC12 MAGED4 PTCH1 CDC123 PCNP RP1 ANXA11 SET CFAP77
BMS1P10 BNIP3P17 IGF2BP1 CA14 HMGB3 CBX2 STMN1 SNAPC3 YWHAE NF1P10 NTHL1 SLC39A10 LIN28B FAM13C SOX1 RAX2 PDX1 HSPD1 PCP4L1 DHX40P1 HSP90AB1 LY6H OPN1MW2 SOX2 GOT2P3
GET1 TMEM59L GPR21 SUMO2 EIF2S3 KLHL23 CISD1P1 PAFAH1B3 LGR4 CHD7 LRFN5 GUCA1B ADAMTS19 GABRB3 KCNB2 SOX3 SLC6A15 TLK1 CTNNA2 SLIRP MAD2L1 ARG2 RAB9B DTD1 KLHL7

Transcription factor: SIX6 (SIX homeobox 6)
